Set: Surface Intraepithelial Cd4+ Lymphocyte (id:573)
Species: Homo sapiens
Database: Enrichr library HuBMAP ASCT plus B augmented w RNAseq Coexpression
Set type: marker genes of a cell type
Resource: https://hubmapconsortium.github.io/ccf-asct-reporter/

Genes (101):
CST7, TAGAP, IL2RG, TRBV2, IL2RB, CD28, TRAF3IP3, MYO1F, PRF1, TRBV20-1, WAS, CD52, NKG7, CD40LG, CD8B, GZMM, DOK2, RASAL3, IL10RA, KLRB1, JAML, CD6, UBASH3A, PTPRCAP, PTPRC,
AOAH, PSTPIP1, SASH3, CD3E, SH2D1A, CD53, GIMAP4, TRAT1, TBC1D10C, GIMAP7, PARVG, MYO1G, CXCR3, CD4, TRBV6-5, BIN2, TRBV7-9, GIMAP5, CD300A, SELL, SLA, LTB, ARHGAP9, PIK3R5, TRAV12-2,
SIRPG, TRAC, TRBC1, SLAMF1, ITGAL, SNX20, TRBV19, CCR5, GNLY, TRAV13-1, HCST, GZMH, CD7, CD48, CD244, C11orf21, LCP2, DPEP2, IKZF1, CYTIP, TRBV29-1, GBP5, S1PR4, TRGC2, CD5,
TRBV7-2, CD3D, GIMAP6, CYTH4, TBX21, ITGB2, CD2, ZAP70, ICOS, TRAV12-3, CCR2, CTLA4, GZMA, GPR171, GZMB, CD247, ARHGAP30, TRAV8-6, GZMK, TRBV5-1, THEMIS, SIT1, GIMAP1, SELPLG, LSP1,
TNFSF8
